ZNF540 (zinc finger protein 540)
Homo sapiens, ChEA3 tissue library, skin

Content: genes co-expressed with the factor in samples of this tissue

Co-expressed genes (300):
RP11-307A17.2, ZNF345, RP5-1000K24.2, AK7, ZFP14, FAM221A, CTRC, OR51E2, SAG, MORN3, CDC20B, MRPS17P1, KIR3DX1, MOBP, ZNF556, CRX, ZNF713, ATP1A4, TCF23, AP006285.1, AP006285.2, C2orf92, C5AR2, PRR19, PPP5D1P,
MEFV, SV2C, CA5A, CCDC198, FRRS1L, CLNK, KIF6, CTD-2521M24.4, NCMAP, CEACAM22P, NPFFR1, DGKB, IL12RB1, SCIMP, TMEM78, BCL2L15, TMEM213, GEMIN6, PLEKHD1, ZNF829, ZNF599, SLC47A1, MTFMT, HAMP, ART4,
KLB, SLC26A8, SPIB, RP11-44F14.1, PTCHD1, TPTE2P2, CTC-281F24.3, C2orf81, CFAP92, TERB1, TSLIG3C, ADH4, RP11-1016B18.1, FCAR, ZNF382, MYT1L, BTNL9, TMC2, HDIP1, ZNF554, ZBTB8B, ZNF665, CYP1A2, FFAR4, IZUMO2,
SCN3B, DNAJC5B, ABHD1, AC016712.1, FAM153B, CIBAR1P2, PDZD7, STRC, CHRNA7, FAM227A, PDCD6IPP2, PTGES3L, ETFBKMT, SPATA6L, MANSC1, ACBD7, WDR31, ST18, PSPN, NLRP12, PCDHGA8, AC110926.4, PPIL3, YWHAQP5, ZIM3,
RP11-77H9.1, MPIG6B, RP11-15G8.1, LINC02898, SLC19A3, BEND2, ZNF169, LGSN, PDE4C, ZNF674, GABPB2, SLC28A2, SULT2A1, ZBTB25, SGSM1, RP11-586D19.1, ZNF774, RP11-169L17.3, ZKSCAN3, TRIM58, TRIM73, EIF4E, SIDT1, EYS, TMEM266,
CFAP97D1, AGXT, RGR, AGBL4, SENP7, USHBP1, ZNF383, IZUMO1, CTCFL, RP1-274L7.4, CATSPERG, HCAR1, POU5F2, CFAP68, KCNG4, MSANTD1, COL28A1, ZNF785, AC073065.3, AK9, CDH7, FAM186A, DIRAS2, ABCC6, RPS6KA5,
FAM74A4, RIMS2, DZANK1, UNC13C, LRRC74B, ZNF793, ASB18, PKD1L2, CYP17A1, RP11-290L7.5, CCDC62, AS3MT, SMIM14, SLC13A5, MRO, LRRC57, TECRL, STMND1, MAPT, ANKRD62, NUGGC, KLRG1, ADAM29, FAM9C, C9orf85,
LRIG2, RASGRP3, SMIM8, ZNF677, ADGRD2, AARD, VSIG1, PNLIPRP1, SPMIP5, DACT3, GLIPR1L2, NMNAT1, SLC71A3P, TOGARAM2, TMEM130, NEK5, FHIT, TM2D1, PSMG4, CYP3A43, EVI5, WBP2NL, RP11-52B19.10, LDHAL6CP, SIRT5,
MCF2L2, SYCP1, CD300LG, SMIM31, PRR27, RP11-339B9.1, LRRC36, LINC03042, AC005176.2, CTB-134H23.3, PDE6A, MYLK4, KCNE1, AC005281.1, LYRM7, LY9, GPR82, RPS6P20, RNF212, CACNB2, OLA1P3, CCNB3P1, WNT9B, KLHL26, SLC25A16,
RP11-270M14.1, DFFB, RP11-124D2.7, CHRNB4, OR11A1, OLA1P2, ZC3H8, AC009967.3, TMEM116, F2RL3, EFCAB6, EFCAB12, SLIRP-OT1, RPLP0P2, AP4S1, RP11-617J18.1, UBE2B, CCL28, CFAP74, RORB, ZNF154, SVOP, FAM153CP, CCN6, ZNF660,
KCNV1, SLC60A2, ZNF716, LIX1, SYT5, NME7, MYCBPAP, SSTR2, MGAT4C, ZNG1F, AC156455.2, EFCAB3, RP11-809N15.3, CDH17, LILRA6, SIGLEC15, GABRG3, TLR10, SLC36A2, DAND5, EXD1, HSD17B13, ZNF396, RP11-58E21.1, PIWIL1,
RP11-346I3.2, MRLN, FUT2BP, FAM204A, CREG2, RP11-624J6.2, SLC25A30, MAS1, PRAM1, SCN11A, GOLGA6L22, FYB2, SYT17, ABHD18, CTD-2287O16.1, SRP19, HYAL4, DYNC2LI1, CRPPA, LASP1NB, ACKR2, TTC6, ONECUT3, PYHIN1, KCNK3
